GO term: guanyl nucleotide exchange factor inhibitor activity
Species: Schizosaccharomyces pombe
Database: Gene Ontology annotations
Description: Binds to and stops, prevents or reduces the activity of a guanyl nucleotide exchange factor.
Identifier: GO:1990624
Parent terms: is a enzyme inhibitor activity
Aspect: molecular function
Evidence codes: ISO sequence orthology; TAS traceable author statement

Genes annotated directly (2):
- tif211 (translation initiation factor eIF2 subunit alpha): enables, TAS (has input tif224; part of cytoplasmic translational initiation; part of integrated stress response signaling) PMID:31048492; TAS (has input tif222; part of cytoplasmic translational initiation; part of integrated stress response signaling) PMID:31048492; TAS (has input tif223; part of cytoplasmic translational initiation; part of integrated stress response signaling) PMID:31048492; TAS (has input tif225; part of cytoplasmic translational initiation; part of integrated stress response signaling) PMID:31048492; 1 more
- tma19 (translationally-controlled tumor protein): enables, ISO (has input tef5) PMID:25635048
